Organism: Homo sapiens
Source: Harmonizome dataset GeneSigDB Published Gene Signatures
Set type: PubMedID
Association: gene-PubMedID associations by PubMedID of publication reporting gene signature
Measurement: association by data aggregation

Genes (7):
MAT1A, RCL1, EGLN3, WDR45B, CCNG2, ERO1A, FGF21

Gene list: 20592013-Table2
Study: PMID:20592013
Link: http://genesigdb.org/genesigdb/signaturedetail.jsp?signatureId=20592013-Table2
